Gene list: ddx21
Species: Homo sapiens
Database: Harmonizome dataset GeneRIF Biological Term Annotations
Description: DEAD (Asp-Glu-Ala-Asp) box helicase 21. DEAD box proteins, characterized by the conserved motif Asp-Glu-Ala-Asp (DEAD), are putative RNA helicases. They are implicated in a number of cellular processes involving alteration of RNA secondary structure such as translation initiation, nuclear and mitochondrial splicing, and ribosome and spliceosome assembly. Based on their distribution patterns, some members of this family are believed to be involved in embryogenesis, spermatogenesis, and cellular growth and division. This gene encodes a DEAD box protein, which is an antigen recognized by autoimmune antibodies from a patient with watermelon stomach disease. This protein unwinds double-stranded RNA, folds single-stranded RNA, and may play important roles in ribosomal RNA biogenesis, RNA editing, RNA transport, and general transcription. [provided by RefSeq, Jul 2008] (NCBI Entrez Gene Database, 9188)
Set type: biological term
Association: gene-biological term associations from literature-supported statements describing functions of genes
Measurement: association by literature curation

Genes (8):
- KMT5A (lysine methyltransferase 5A)
- HNRNPC (heterogeneous nuclear ribonucleoprotein C)
- WDR46 (WD repeat domain 46)
- CEBPB (CCAAT enhancer binding protein beta)
- DDX21 (DExD-box helicase 21)
- JUN (Jun proto-oncogene, AP-1 transcription factor subunit)
- RCC2 (regulator of chromosome condensation 2)
- XRCC5 (X-ray repair cross complementing 5)
